Organism: Mus musculus
Source: MSigDB 2026.2.Mm, Mammalian Phenotype Ontology

Members (13):
- Dnmt3l (DNA methyltransferase 3-like)
- Mael (maelstrom spermatogenic transposon silencer)
- Asz1 (ankyrin repeat, SAM and basic leucine zipper domain containing 1)
- Prdm9 (PR domain containing 9)
- Fanci (Fanconi anemia, complementation group I)
- Tdrd9 (tudor domain containing 9)
- Spocd1 (SPOC domain containing 1)
- Mov10l1 (Mov10 like RISC complex RNA helicase 1)
- Pld6 (phospholipase D family member 6)
- Gm38999 (predicted gene, 38999)
- Gpat2 (glycerol-3-phosphate acyltransferase 2, mitochondrial)
- Dnmt3a (DNA methyltransferase 3A)
- Dnmt3c (DNA methyltransferase 3C)

Gene list: MP_ABNORMAL_DNA_METHYLATION_DURING_GAMETOGENESIS
any anomaly of the covalent transfer of a methyl group to C-5 of cytosine during gamete generation, when DNA methylation patterns are established
Exact source: MP:0008878
